Organism: Homo sapiens
Source: Enrichr library BioPlex 2017
Set type: proteins that physically interact with the named protein or belong to its complex
Resource: http://bioplex.hms.harvard.edu/

Genes (13):
- AK9 (adenylate kinase 9)
- BZW2 (basic leucine zipper and W2 domains 2)
- CDH5 (cadherin 5)
- CDH8 (cadherin 8)
- CLPB (ClpB family mitochondrial disaggregase)
- EIF2B2 (eukaryotic translation initiation factor 2B subunit beta)
- PEX19 (peroxisomal biogenesis factor 19)
- RANBP6 (RAN binding protein 6)
- RBM4 (RNA binding motif protein 4)
- RIPPLY2 (ripply transcriptional repressor 2)
- TBC1D22A (TBC1 domain family member 22A)
- TRDN (triadin)
- VSIG1 (V-set and immunoglobulin domain containing 1)

Gene set: EXOG
